Pknox2 (Pbx/knotted 1 homeobox 2)
Mus musculus, DoRothEA, low-confidence levels D and E

Confidence scale: A (highest, curated) to E (lowest, predicted from motifs or co-expression)

Confidence E, positive mode of regulation (627):
2310022B05Rik, 4933411K16Rik, 6430571L13Rik, Aadacl4, Aadacl4fm1, AAdacl4fm3, Aadacl4fm4, Aadacl4fm5, Abca3, Abca4, Abhd14a, Abhd4, Acox2, Acsl6, Adam29, Adamts12, Adamts7, Adamtsl3, Adarb1, Adcy1, Adcy5, Adgra2, Adgrb2, Adgrb3, Adgrl2,
Adora2a, Adra1b, Afap1l1, Afap1l2, Ahcy, Akap1, Akt1, Alox8, Anapc5, Angptl2, Ank2, Ankrd35, Ankrd44, Antxr1, Aoc2, Aopep, Ap3d1, Ap3s2, Apba3, Apln, Aplnr, Arhgap24, Arhgef25, Arhgef40, Arid5a,
Ark2c, Arl10, Arnt2, Arsi, Art3, Astn2, Atad2b, Atg13, Atp1b2, Atp2b2, Atp6v0e2, Atp8b4, Azin2, B3gnt9, B4galnt1, B4galt7, Banp, Bbs4, Bgn, Bicd1, Bin1, Blcap, Bmp4, Bpgm, Btbd3,
Btbd9, Cacna1c, Cacna1g, Calhm2, Camk1d, Camk2a, Cap2, Capn5, Capn6, Card10, Carns1, Castor1, Cav3, Cbfa2t2, Cbfa2t3, Ccdc149, Ccdc158, Ccdc3, Ccdc68, Ccdc8, Ccnd2, Cd81, Cdca2, Cdh11, Cdh19,
Cdk14, Cep131, Cep295, Cercam, Cfap61, Cfap65, Cfap74, Chrd, Chrm4, Chst12, Cimip2a, Cimip6, Cip2a, Clip2, Clstn1, Cmtm5, Cnksr2, Cnrip1, Cntnap1, Col11a2, Col15a1, Col16a1, Col1a1, Col1a2, Col27a1,
Col3a1, Col5a1, Col8a2, Coq8a, Coro2b, Cox4i2, Cox6a2, Coxfa4l2, Cpq, Cpsf3, Cpxm2, Cracd, Cracr2b, Crmp1, Crnkl1, Crybb2, Ctdsp2, Ctnna3, Cttn, Cxcl12, Cyb5b, Cyba, Cyp4b1, D630045J12Rik, Dab2ip,
Dact1, Dapk3, Dbnl, Ddr1, Ddx11, Defb12, Defb35, Dennd2a, Dennd2b, Dgkd, Dipk1c, Dlg3, Dlg4, Dmbt1, Dnajb5, Dnm2, Dock9, Dok5, Dpagt1, Dph5, Dpt, Dpysl3, Drd1, Dvl2, Dzip1,
Ecm1, Ednra, Edrf1, Efcc1, Efemp2, Efnb2, Efr3b, Efs, Emcn, Emid1, Emilin1, Eng, Eola1, Epb41l1, Epb41l2, Epha3, Epha5, Erbb2, Ercc2, Ermn, Evc2, Exd1, Exoc3l4, F2rl1, Faap100,
Fam117a, Fam13a, Fam227a, Fbxl7, Fbxo17, Fez1, Fgd1, Fgfr4, Flt3l, Fmnl3, Fn1, Fndc5, Fndc8, Folh1, Foxd3, Foxj2, Foxo6, Foxs1, Fras1, Frem1, Frmpd4, Fxyd6, Galnt16, Gap43, Gdf11,
Gfra3, Gfra4, Gjc2, Gli2, Gli3, Glis2, Glis3, Glt8d2, Gna14, Gp5, Gpat3, Gphr, Gpr119, Gpsm1, Grb14, Gria1, Grik2, Grin3b, Grip2, Grm7, Gucy1a1, Gucy1b1, H2ac23, Hcst, Hdac6,
Hmga1, Hmga1b, Hmgb4, Hmgn3, Hmox1, Hs3st3a1, Hspa12a, Hspb7, Iars1, Idh3g, Igdcc4, Igfbp5, Il11ra1, Il11ra2, Il17rd, Il33, Inf2, Insc, Iqsec1, Islr, Isyna1, Itfg2, Itgae, Itih5, Jam2,
Jam3, Jchain, Kazald1, Kcnj11, Kcnk4, Kcns2, Large1, Lcorl, Ldb3, Ldhb, Lilra5, Lilra6, Lingo3, Lix1l, Lmo2, Lmo4, Loxl1, Lrfn5, Lrrc17, Lrrc31, Lrrc4, Lrrc4b, Lrrc4c, Lrrk2, Lrrtm4,
Ltbp3, Ltbp4, Lum, Lvrn, Ly6g5c, Lyrm9, Mab21l3, Maged2, Man1c1, Maoa, Map3k5, Mapk10, Mapkbp1, Mapre2, Marchf4, Marchf8, Masp1, Mcam, Mcc, Mecp2, Megf8, Meox2, Mfap2, Mfap3l, Mfap4,
Mid1, Mlph, Mmp16, Mmp17, Moxd1, Mprip, Mpz, Mrc2, Mrpl38, Mtmr14, Mtor, Muc1, Myb, Mybph, Myh10, Mylk, Myoz3, Myzap, Nat1, Nat2, Nat3, Nav1, Nav3, Ndp, Ndst1,
Neto2, Nf1, Nfasc, Nfatc4, Nhlh2, Nhs, Niban3, Nin, Nlgn3, Nme4, Nol12, Nos2, Notch3, Nr3c1, Nrep, Nrxn1, Nrxn2, Ntm, Ntrk2, Numb, Nxf1, Nxn, Olfml1, Olfr13, Opcml,
Or10h1, Or10h1b, Or10h5, Or13ae2, Or13f5, Or4e2, Or4f7, Or5p57, Or5p80, Osbpl5, Oxct1, Oxt, P2rx4, P3h3, Pabir3, Pafah2, Pak1, Pamr1, Pask, Pcbp4, Pcdh10, Pcdhb18, Pcdhb22, Pcdhgc3, Pcsk2,
Pdcd7, Pde5a, Pdgfrl, Pdpn, Pdzd2, Pdzd8, Pdzk1ip1, Pfkfb4, Pgs1, Phaf1, Phf24, Phlpp2, Pik3ap1, Pira2, Pirb, Pitpnm2, Pkia, Pkib, Pkig, Pla2g2a, Plcg2, Plcxd1, Plp1, Plpp1, Pml,
Pmpca, Pnma8a, Pnma8b, Pou2f2, Pou2f3, Pou6f1, Ppfia1, Ppme1, Ppp1r3a, Prdm16, Prr11, Prrt2, Prrx1, Psen1, Psmd2, Psmd8, Ptch2, Ptchd4, Ptger1, Pthlh, Ptn, Ptpn6, Ptprf, Ptprs, Pygm,
Qsox2, Rab26, Rabgap1l, Rabl2, Rabl6, Rad51d, Rarres2, Rasgef1c, Rasl12, Rbp1, Rcan2, Reep2, Resp18, Rftn1, Rgl1, Rgs9, Rhoj, Riok1, Rmp64, Rnd2, Rnf150, Rnf220, Robo1, Ror1, Rpap3,
Rrbp1, Rundc3b, Runx1t1, Rusc2, Rxrg, Ryr2, Sag, Sash1, Sash3, Scara3, Scgb1a1, Scn4b, Sdc3, Sdk1, Sec16a, Septin5, Serpinb6a, Serpinb6b, Serpinb6c, Serpinb6d, Serpinb6e, Sez6l, Sgcg, Sgip1, Sgsm1,
Shank2, Shf, Shisa3, Siglecg, Sil1, Ska2, Skp2, Slc13a3, Slc16a2, Slc16a7, Slc17a7, Slc19a1, Slc22a17, Slc25a31, Slc28a1, Slc38a3, Slc4a5, Slc50a1, Slc51b, Slc5a5, Slc6a7, Slc7a8, Slc9a8, Slitrk5, Smarcd3,
Smim10l2a, Smo, Snrnp70, Sod3, Sostdc1, Sox4, Spag6l, Spmip5, Spred2, Spryd7, Sptan1, Sptbn4, Ssc5d, Sspn, Steap2, Stk32a, Stk38l, Stmn3, Stum, Sult2b1, Syce3, Syngr1, Syngr3, Synpo, Taf1a,
Tafa3, Tceal3, Tceal5, Tceal6, Tcf21, Tcf25, Tcf4, Tefm, Tepsin, Tet1, Tex44, Themis2, Thop1, Thy1, Tie1, Tifab, Tll2, Tmc2, Tmcc2, Tmco6, Tmem132d, Tmem184b, Tmem185a, Tmem9, Tmod2,
Tmprss7, Tnn, Tnxb, Tppp3, Trappc11, Trim55, Trim7, Triobp, Tro, Trpc3, Trpv6, Tsfm, Tshz2, Tspan11, Tspyl5, Ttc7b, Ttyh2, Tub, Tuba4a, Tubg2, Tusc3, Tvp23a, Uba5, Ube2ql1, Ufc1,
Unc45a, Vangl2, Vav2, Vegfd, Vps16, Vsnl1, Vstm4, Wdpcp, Wipf3, Wnk2, Wscd2, Xkr4, Yeats2, Ywhaz, Zbtb45, Zc3h14, Zc3h3, Zdhhc14, Zfp423, Zfp78, Zfp865, Zfpm2, Zfta, Zg16, Zmiz2,
Zp3, Zscan18
